positive regulation of immune response to tumor cell
Bos taurus, Gene Ontology annotations

Any process that activates or increases the frequency, rate, or extent of an immune response to tumor cell.

Identifier: GO:0002839
Synonyms: positive regulation of immune response to tumour cell; up regulation of immune response to tumor cell; up-regulation of immune response to tumor cell; upregulation of immune response to tumor cell
Parent terms: is a positive regulation of response to tumor cell; is a regulation of immune response to tumor cell; is a positive regulation of immune response
Regulates: positively regulates immune response to tumor cell
Child terms with annotated genes: positive regulation of T cell mediated immune response to tumor cell (2); positive regulation of natural killer cell mediated immune response to tumor cell (3)
Aspect: biological process
Evidence codes: IBA biological aspect of ancestor; IEA electronic annotation; ISS sequence or structural similarity

Genes annotated directly (1):
- HRG (histidine rich glycoprotein): involved in, IEA; ISS; IBA

Further genes annotated to more specific terms (5):
CD226, FBXO38, IL12B, MR1, NECTIN2
